Disease: Chromosome 21 monosomy
Species: Homo sapiens
Database: DisGeNET, all sources
UMLS: C0795875
Class: Disease or Syndrome

Score below 0.1, mostly text-mined (13):
APP, BACH1, RUNX1, CDH5, DYRK1A, GABRB3, LAMC1, PFKL, S100B, ITSN1, SOD1, HSPA13, GDF3
